posterior dorsal histoblast nest abdominal 6
Drosophila melanogaster, Alliance of Genome Resources curated wild-type expression

Bilaterally-paired histoblast nest found in the epidermis of abdominal segment 6. This nest is found in a posterior dorsal position and contains approximately 6 cells.

Identifier: FBbt:00001815
Parent terms: is a posterior dorsal histoblast nest abdominal; part of larval abdominal segment 6

Genes expressed here (1):
- esg (escargot): (pupal stage, in situ reporter) PMID:22912593
